Organism: Homo sapiens
Source: Enrichr library BioPlex 2017
Set type: proteins that physically interact with the named protein or belong to its complex
Resource: http://bioplex.hms.harvard.edu/

Genes (11):
- COMTD1 (catechol-O-methyltransferase domain containing 1)
- SLCO1B1 (solute carrier organic anion transporter family member 1B1)
- TULP3 (TUB like protein 3)
- NDUFA8 (NADH:ubiquinone oxidoreductase subunit A8)
- SCCPDH (saccharopine dehydrogenase (putative))
- DEFA5 (defensin alpha 5)
- DNAJC10 (DnaJ heat shock protein family (Hsp40) member C10)
- ST6GAL1 (ST6 beta-galactoside alpha-2,6-sialyltransferase 1)
- AURKA (aurora kinase A)
- RAD21 (RAD21 cohesin complex component)
- PFDN2 (prefoldin subunit 2)

Set: WAPAL
